Organism: Homo sapiens
Source: Probes & Drugs

Targets (8):
- KDM4E (lysine demethylase 4E): biochemical pActivity 4.85
- HPGD (15-hydroxyprostaglandin dehydrogenase): biochemical pActivity 5.5
- AMPC: biochemical pActivity 5.8
- HTT (huntingtin): biochemical pActivity 4.8
- MAPT (microtubule associated protein tau): biochemical pActivity 4.65
- ALDH1A1 (aldehyde dehydrogenase 1 family member A1): biochemical pActivity 4.65
- TP53 (tumor protein p53): biochemical pActivity 5.2
- GAA (alpha glucosidase): biochemical pActivity 4.78

Compound: PD229448
